Factor: Mafb (MAF bZIP transcription factor B)
Species: Mus musculus
Database: ChIP-Atlas target genes
Method: ChIP-seq peaks within 1 kb of the transcription start site, averaged over public experiments; at most 1,000 genes are listed

Genes ranked by mean peak score (999):
Snrpc, Blmh, Cd276, C1qb, Pf4, Fmn1, C1qc, Arrb2, 2300009A05Rik, Slc15a3, Ccl24, Pepd, Loxl3, Dok1, Itgam, Ifi204, C5ar2, Tlr4, Oasl1, Slc38a7, Zfat, Dmxl1, Ufl1, Gbp7, Aldh9a1,
Bcl2l11, Mtpap, C1qa, Znrf3, Scrt2, Nop2, Asmt, Lrrk1, Plekhh3, Adgre1, Wdfy3, Lacc1, Ccdc122, Slc17a5, Ankrd13d, Selenop, Fcgr1, Akt2, Gstm4, Kctd12, Fam110b, Rubcn, Pla2g6, Wdr62, Hacd4,
Akirin2, Naa80, Vps29, Rad9b, Prr5l, Casp1, E2f4, Blnk, Eif4ebp1, Grn, Atp6v0a1, Srxn1, Trim47, Samd11, Sspn, Lair1, Ccl12, Zfp821, Slc11a1, C3ar1, Nupr1, Snx2, Hhex, Cltc, Clca4b,
Ncf2, Tpcn2, Cmklr1, Zfp963, Slc16a10, Btbd19, Slc3a2, Rtel1, Ms4a6b, Zbtb6, Adck5, Rpl10a, Psmc5, Ftsj3, Dennd6a, Tbxas1, Rrp8, Ilk, Pikfyve, Idh1, Slc46a3, Pnpla8, Tfe3, Nuf2, Nol11,
Khdrbs1, Gm33989, Wdr41, Rreb1, Lsp1, Tmem37, Taf11, Anks1, Mtmr6, Msr1, Cox18, Ranbp2, Wdfy2, Ly96, Or4e2, Incenp, Trpm2, Arf1, Lipn, Mmp13, Abl1, Zeb2, S100a4, Stim1, Slc39a13,
Zfp768, Tpt1, Pkn1, Ankfy1, Trem2, Cox16, Sgk3, Zfp516, Ccl2, Fes, Gm5150, Slc17a8, Uchl5, Ro60, Slc43a2, Sesn1, Or51r1, Chid1, Ranbp9, Stx12, Cdk19, Sh3bp4, Slc10a6, Ksr1, Sec61b,
Alg2, Rhog, Kctd11, Ifitm6, Itgb8, Bank1, Gadd45a, Snx13, Sirpa, Lamtor4, Rcan1, Zbtb5, Katnal1, Fermt3, Clec4a1, Cdc42ep3, Rock2, Clec4a2, Rad23a, Rftn1, Lrp12, Tifa, Trmt5, Slc38a6, 9430069I07Rik,
Sbf2, Rtn4, Fos, Cd300ld3, Tmem175, Gak, Ncor2, Sh3glb1, Zfp384, Fgd4, Arhgef1, Eif3d, Idh2, Aftph, Foxp1, Mrc1, Vrk1, Smim3, Tlr8, Arpin, Sphk2, Cdiptos, Cdipt, Atg101, Hk3,
Ift57, Pvrig, Tarm1, Evi5, Baz2a, Zfp143, Mettl18, BC055324, Zfp87, Ago3, Hpn, Arl14ep, Ttc39c, Ms4a12, Tubb2a, Slc6a6, Rhobtb1, Cpd, A930033H14Rik, Serinc3, Gm14325, Armc5, Zfp696, Ppp1r10, Cd180,
Mcub, Rbm25, Timm10, Cdk15, Mmp9, Rnpep, Hfe, Fyttd1, Milr1, Ube2e3, Sqor, Eef1akmt2, Ppig, Clk3, Inpp5d, Tmsb4x, Frmd4a, Wfdc17, Mideas, Tmem140, Slc9a1, Thbd, Xtbd1, Ncbp3, Homer1,
Slc24a3, Capn15, Lrrc49, Rtp4, Mmadhc, Gpr137b, Otulinl, Bbln, Serp1, Eif2a, Rsad1, Slc35f5, Slc39a1, Slc16a6, Arsg, Clec10a, Gm5431, Polr1has, Polr1h, Ptov1, Pcbp2, Slc44a1, Zfp300, Mynn, Igf1,
Nek4, Mrnip, Marchf1, Pgghg, Polq, Dvl3, Pcyox1l, Cipc, Pnp, Cpeb2, Cela1, Calml4, Zfp119b, Numbl, Trf, Fxyd2, Lims1, Zfp429, Clec12a, Cdkn2c, Xrcc5, Matn1, Ift46, Cep120, Rps27l,
Slc7a7, Agmo, H4c12, Trerf1, Bahd1, Tab1, Art3, Tcf4, Mdc1, Ccr3, Plxdc1, Rptor, Tmem106a, Psmc2, Pigl, P2ry1, Ncor1, Mki67, Elf4, Ark2n, Rhbdd3, Ewsr1, Aff1, Snd1, Eogt,
Dnaja1, Flvcr1, Atosa, Gramd1a, Treml6, Pik3cg, Eloa, Ythdf2, Ifi203, Ptp4a1, Ercc1, Clk1, Ctnnd1, Zfp41, Mllt11, Cdc42se1, Tbpl1, Midn, Fam168a, Oxr1, Tex2, Atp2a2, Ms4a7, Smarcd1, Nrep,
Nckap1l, Akap10, Sec24d, Ghitm, Znhit3, Xrn1, Tmcc3, Tppp3, Nphp4, Kcnab2, Pradc1, Cct7, Dpp8, Pld1, Gstp1, Gpat4, Gng2, Wrnip1, Rtraf, Stub1, Ankrd42, Hdlbp, Ttc5, Slc25a51, Zbtb7b,
Ca13, Lpin1, Dimt1, Lrrfip1, Zfp119a, Dock8, Zfp959, Abi1, Scaf8, Metrnl, Ifi211, Folr1, Asl, Snx3, Kat6a, P2ry6, Ivns1abp, Madd, A530064D06Rik, Zswim4, Itprid2, Ctdsp1, Mafg, Hapstr1, Tmem87b,
Sft2d1, Tfec, Dennd4b, Cd28, Gfpt1, Mapk8ip2, Dazap2, Alkbh5, Trpm5, D5Ertd579e, Rasal1, Clpx, Cacna1a, Herpud2, Atp5mc2, Tmc8, Tmc6, Thoc1, Nyx, Ifi207, Ly6g6e, Evl, Sem1, Leng8, Rpl18,
Gm17455, Ddx5, Cep95, Ube2z, Mrpl12, Cd5l, Trim35, Elmo2, Steep1, Skap2, Slc25a45, Gab3, Fcgr3, Rassf5, Fam117b, Zcwpw1, Mepce, Rap1b, Bacc1, Chst12, Trmt1l, Swt1, Zfand6, Rgs7bp, Acap2,
Myl12a, Mrps28, Mmp27, Tob2, Mapre3, Apoa2, Wdr75, Trim30c, Scpep1, Ptafr, Chrdl2, Prpsap1, Ifngr1, Lcp2, Rnf168, Gas2l3, Cnot8, Traf3ip3, Snx32, Tubb5, Mndal, Ccl3, Nat9, Eapp, Hrh4,
Dynlt4, Pea15a, Ncstn, Copa, Trim27, Mex3b, Ulk2, Tfb2m, Cnst, Oxsm, Maml2, Cmip, Aip, Tgfbrap1, Nlrp1b, Zfp871, Smdt1, Fhit, Zfp169, Rb1cc1, Vav3, Trim30a, Msl3, Gna15, Blvra,
Kdm1a, Snx10, Chchd5, Txndc17, Nectin4, 4933427D14Rik, Asap1, Rars1, Mef2c, Ube2e1, Gnpda1, Xpot, Pfdn5, Il10, Cfp, Wdfy4, Pi4k2a, Slc25a10, Rnf115, Polr3c, Psmd1, Itga4, Eif1ad, Dse, Banf1,
Ubb, Pon3, Il7r, Mkln1, Zfp566, Rhod, Etv5, H2bc14, Ctsl, Atp1a3, Hmgcl, Flot1, Sntb2, Nrros, Wipi1, Thsd1, Eps8, Clint1, Gm14326, Phf5a, Ms4a4a, Ap1m1, Aco2, Smo, Sirt6,
Ankrd24, Otud1, Ccl4, Myo18a, Iqsec2, Crem, Mrps2, Prkar2a, Ctse, Ppil1, Rasgef1b, Impact, Brd3os, Zkscan8, Zfp759, Spg7, Sec13, Eef1a1, Map2k2, H2bc21, H2ac20, Gosr1, Cops8, Plscr3, Kbtbd7,
E2f2, Dtwd2, Dtymk, Secisbp2, Spag9, Cln5, Bin1, Zfp148, Srrm1, Dtd1, Clasp1, Glrx, Ndufab1, Uqcc3, Sgf29, Cnrip1, Tbc1d13, Ptk2, Pira7, Pira6, Pira4, Pira11, Gm14548, Atf6, Wipf1,
Dipk2a, Zfp142, H4f16, Bcs1l, Ccdc97, Hsf4, Trim30d, Chmp7, Tmed2, Dclre1c, Trim41, Pnrc1, Nufip2, Setbp1, Rtn3, Ube2m, Tsku, Lrrc25, Jmy, Zfand5, Rps6ka2, Plekhg1, Or5v1, Med7, Cd164,
Arhgap4, Cd300ld5, Cd300ld4, Pcca, F9, Cnot2, Ptprf, Son, Sema4a, Ms4a6c, Gart, Cstad, Rgs18, Ddx3x, Zfp677, Rad1, Clec4b1, Brix1, Aldh18a1, Xpo7, Trim65, M6pr, Eif4e, Dynlt1b, H6pd,
Gabarapl1, Clec4a3, Dhx58, Cox7a2, Nf2, Triap1, Itm2c, Gatc, Dcaf1, Mrpl24, Sardh, Slc35f2, Scfd2, Fbxo5, Sgk1, Bcl10, Exosc3, Cd14, Trip11, Lifr, Gtpbp1, Isy1, Coa7, Mrpl1, Fmc1,
Pkdcc, Arl14, Washc1, Sppl2a, Pnkp, H3c13, H2bc18, Dok2, Slc35a1, Camk2d, Setdb1, Srp14, Rnf216, Rara, Adcy7, Misp3, Tdg, Foxj3, Rbks, Babam2, 4833420G17Rik, Tomm20, Slc26a11, Sgsh, Zfp52,
Zc3h11a, Zbed6, Prdx1, Exoc4, Dennd6b, Spp1, Ctbs, Larp1b, Septin2, Nr1d1, Zfp407, Traf6, Tube1, Layn, Fam3c, Fam229b, Depdc5, Adnp2, Rint1, Coro7, Zfp790, Mtln, Acss2, Rsad2, Rab5if,
Dido1, Tmem42, Ube2f, Papola, Lrrc20, Erlin2, Pom121, Cpeb3, Cetn4, Bbs12, Adipor1, Them6, Hspe1, Hspd1, Dnajc7, Cpeb4, Phyhd1, Msra, Srrm2, Prkag2, Sesn3, Resf1, Lyve1, Cfh, Slc36a2,
P2rx6, Nod2, Lrrc74b, Lrif1, Klra2, Ei24, Ccdc134, Slc49a4, Plekhg2, Hpgds, BC005537, Trim2, Timm13, Snx14, Emc7, Zfp629, Lrmda, Eif2s2, Strip1, Herc4, H2ac25, Tmem209, Ssmem1, Aoah, Angel2,
Zfp267, Xrra1, Spcs2, Plec, Gga2, Pltp, Or8g2, Zfp324, Steap3, Ints4, Scel, Jrk, Cisd3, Arl2bp, Zfp513, Parp1, Lsm14b, Zcchc4, Vmp1, Anxa2r1, C2cd2, Rhobtb2, Pyroxd2, H2-T24, Dnajc11,
Alg14, Hibch, P2ry14, Larp4, Lca5l, Ep300, Tm2d2, Adam9, Slc7a5, Slc25a42, Ndrg1, Zfp1, Sltm, Ppp2r5a, Osm, Hagh, Fahd1, Paqr7, Hilpda, Ugt1a7c, Vma12, Poldip2, Wdr7, Urm1, Sh3bgrl3,
Mtres1, Tent2, Neurl3, Eif5a, Wbp4, Man2a2, Elf1, Eepd1, Mgat4c, Ift27, Cited2, Washc3, Utf1, Prkacb, Arpc5l, Vps33b, Cdkn1a, Tanc2, Sfxn3, Orai2, Nup50, Hmox2, Epc1, Tnpo1, Tbc1d12,
Kdm4b, Dynlt1f, Dynlt1c, Cops4, Plk2, Pip4p2, Osbpl9, Ino80, Kpnb1, Id3, Ssrp1, Slc18a1, Per1, Marchf3, Atrnl1, 1700066M21Rik, Vgll4, Nr0b2, Gse1, Shld1, Fcrlb, Eloc, Ttc41, Sec24c, P2ry12,
Lin52, Hsp90b1, Drc8, Aldh6a1, Ptpn22, Fdps, Fcer1g, Ctsz, Hspb9, Spata7, Pelo, Itsn2, Arhgap12, Adprs, Rin3, Mrps10, Trappc14, Gns, Rpl7l1, Lrrc8b, Cep15, Tcte3, Plekhn1, Dynlt2a2, Dynlt2a3,
Ermard, Srgn, Pmp22, Pex7, Cpxm1, Syk, Mctp1, Cdt1, Zfp799, Slc45a4, Pfkl, Hmox1, H2-T22, Gm6034, Tnni2, Naaa, Phyh, Mrpl48, Fap, Clec5a, AW549877, Zscan26, Zfp472, Rnaseh1, Zfp90,
Igsf6, Ric8a, H2-T10, Cops7a, Bet1l, Vcf2, Lrrc59, Zfp146, Myd88, Acaa1a, Lyplal1, Cnot4, Runx1, Rpl5, Hif1an, Ccdc88c, Smpd3, Mrps30, Zfp457, Tnfsf15, Spa17, Siae, Rmc1, Cyth1, Letm1,
Tspan14, Tmed1, Polr3e, Pcnp, Nae1, Mdm4, Hjurp, Ca7, A730008H23Rik, Tex14, Gps2, Ece1, Btnl2, Zfp445, Thop1, Syne1, Slc25a17, Sh2b1, Crls1, Rtl8c, Rpl37a, Cxcr3, Apoe, Zfp825, Scyl3,
Rps21, Gja1, Eef1g, Bahcc1, Rab3gap2, Gcnt1, Dnpep, Cox7a1, Atp8b4, Aanat, Zmynd8, Rnf139, Mok, Fbxo7, Htr2b, Gm32856, Clock, Slc39a8, Marchf8, Lilrb4b, Itih1, Fis1, Eif3g, Cdca2
